Disease: retinal cone dystrophy 4
Species: Xenopus tropicalis
Database: Alliance of Genome Resources disease annotations
Description: A cone dystrophy that has material basis in homozygous mutation in the CACNA2D4 gene on chromosome 12p13.
Identifier: DOID:0081023
Synonyms: CACNA2D4-RELATED CONDITION; CACNA2D4-RELATED DISORDERS; CACNA2D4-RELATED RETINOPATHY; RCD4
Parent terms: is a cone dystrophy; is a retinitis pigmentosa
Evidence codes: IEA electronic annotation

Associated genes (1):
- cacna2d4 (calcium channel, voltage-dependent, alpha 2/delta subunit 4): implicated via orthology, IEA based on CACNA2D4 (Hsa)
